Murid gammaherpesvirus 4: curated Gene Ontology annotations
Source: UniProt-GOA
Evidence codes: EXP inferred from experiment; IPI physical interaction

host cell cytoplasm (cellular component, GO:0030430)
- vBCL2 (Apoptosis regulator Bcl-2 homolog): located in, EXP PMID:18797192; located in, EXP PMID:15604429; located in, EXP PMID:18248095

identical protein binding (molecular function, GO:0042802)
- GAMMAHV.ORF75b (Tegument protein/FGARAT): enables, IPI with UniProtKB:O41977 PMID:22028648
- GAMMAHV.ORF73 (Protein LANA1-like DNA-binding domain-containing protein): enables, IPI with UniProtKB:O41974 PMID:26581985

protein binding (molecular function, GO:0005515)
- GAMMAHV.ORF40 (Herpesvirus helicase-primase complex component domain-containing protein): enables, IPI with UniProtKB:O41969 PMID:22028648
- GAMMAHV.ORF34 (Uncharacterized protein): enables, IPI with UniProtKB:P88989 PMID:22028648; enables, IPI with UniProtKB:Q15365 PMID:22028648
- vBCL2: enables, IPI with UniProtKB:Q14457 PMID:22028648; enables, IPI with UniProtKB:Q14457 PMID:24034250; enables, IPI with UniProtKB:Q14457 PMID:24443581
- GAMMAHV.ORF39 (Glycoprotein M): enables, IPI with UniProtKB:P88992 PMID:22028648
- GAMMAHV.ORF68 (Packaging protein UL32): enables, IPI with UniProtKB:O41957 PMID:22028648; enables, IPI with UniProtKB:P88983 PMID:22028648
- GAMMAHV.ORF27 (Uncharacterized protein): enables, IPI with UniProtKB:P88995 PMID:22028648
- GAMMAHV.ORF6 (SsDNA binding protein): enables, IPI with UniProtKB:O41927 PMID:22028648
- BALF3 (provisional) (DNA polymerase processivity subunit): enables, IPI with UniProtKB:O41963 PMID:22028648
- GAMMAHV.ORF4 (Sushi domain-containing protein): enables, IPI with UniProtKB:O41928 PMID:22028648
- BALF2 (provisional) (ribonucleoside-diphosphate reductase): enables, IPI with UniProtKB:O41963 PMID:22028648
- GAMMAHV.ORF38 (Cytoplasmic envelopment protein 3): enables, IPI with UniProtKB:O41949 PMID:22028648
- GAMMAHV.ORF11 (Uncharacterized protein): enables, IPI with UniProtKB:Q9UHD2 (occurs in cytoplasm) PMID:24696485; enables, IPI with UniProtKB:Q9WUN2 (occurs in cytoplasm) PMID:24696485
- BJLF1 (45 protein): enables, IPI with UniProtKB:O41949 (occurs in nucleus) PMID:22028648; enables, IPI with UniProtKB:O41969 PMID:22028648; enables, IPI with UniProtKB:P88989 PMID:22028648
- BQLF2 (52 protein): enables, IPI with UniProtKB:O41951 PMID:22028648; enables, IPI with UniProtKB:P88983 PMID:22028648
- GAMMAHV.ORF33 (Uncharacterized protein): enables, IPI with UniProtKB:O41955 PMID:22028648; enables, IPI with UniProtKB:P88983 (occurs in nucleus) PMID:22028648
- GAMMAHV.ORF73: enables, IPI with UniProtKB:D0U1P1, UniProtKB:D0U1P6, UniProtKB:O09167, UniProtKB:O41925 PMID:26581985; enables, IPI with UniProtKB:O41974 PMID:26581985; enables, IPI with UniProtKB:Q04206 PMID:19322197
- GAMMAHV.ORF69 (Uncharacterized protein): enables, IPI with UniProtKB:O41968 PMID:22028648
- BKRF1 (DNA helicase-primase complex () component): enables, IPI with UniProtKB:O41956 PMID:22028648
- GAMMAHV.ORF67 (Tegument protein): enables, IPI with UniProtKB:O41970 PMID:22028648
- BALF4 (provisional) (58 protein): enables, IPI with UniProtKB:O41944 PMID:22028648
- GAMMAHV.ORF62 (Assembly/DNA maturation): enables, IPI with UniProtKB:P88996 PMID:22028648; enables, IPI with UniProtKB:P88997 PMID:22028648
- GAMMAHV.M3 (Uncharacterized protein): enables, IPI with UniProtKB:O41974 PMID:26581985
